Gene set: PMC2263127-pone.0001816.s002.xls-Terms With Genes EGFR up-Title EGFR
Species: Homo sapiens
Database: Enrichr library Rummagene kinases
Study: PMC2263127
Set type: gene sets mined from supplementary tables of open-access papers
Resource: https://rummagene.com/

Genes (688):
SAT1, ALAS1, CSNK1D, CSF1, CYP1B1, RHOG, IFIT3, GEM, FAM114A2, LIPA, PTPN12, LMCD1, ABCC1, PLAUR, RHOQ, CLU, LPIN1, LIG4, POLD4, PML, CAPN2, MT1X, GAB2, PDE9A, GLRX,
OSGIN1, DUSP4, POLR2J, DTNA, FEZ1, TRIO, TCF7L2, TCAP, RFK, SLC25A28, NR6A1, ASNS, SPAG9, PSMD14, PLCB1, YBX3, DIAPH1, ELF4, PLD1, RRP15, SLCO2A1, CHAC1, SPCS2, GALNT3, PTPRE,
LAMP3, TGM2, ZNF267, ASTN1, DR1, NPAS1, ELL2, TBC1D8, POLR2J3, ODC1, ACVR1, CXCL10, MTMR11, SIRAL2, ARTN, APOL6, CASP7, PIP4K2C, HPN, FZD5, EHD4, PPP1R15A, PI4KB, BMP6, B4GALT3,
TNFAIP8, BATF, ELK4, MYDGF, MYO1E, CD59, STBD1, CEACAM5, LHFPL2, SRCAP, GNAT1, CNIH1, PDIA5, SFN, RTN3, FJX1, IRF1, SLC23A2, PLEK2, IFIT1B, NECTIN3, SHB, SLC4A7, LMO7, APOBEC3H,
DMP1, RAB9A, SP100, FNDC3A, NFKBIB, ICAM1, YIF1A, SLC7A11, NFKB1, ATXN1, PDLIM5, AFF1, MAFF, PHC2, DSTN, SMAD3, CDC50B, ITGAV, CYP7A1, MAP3K9, PTGES, MPV17, DOCK3, PSG8, UBE2D3,
ETHE1, MTARC1, DESI2, S100A9, APOL1, SPTLC2, MAP3K5, PDGFB, MLX, GTF3C4, CASP4, APOBEC3D, DNTTIP2, PSG6, APOL2, AP3B1, KIAA0513, PLEKHA4, CRISPLD2, SEC61A1, SH3GL1, RANBP2, RAB5A, NFE2L3, AREG,
SPRY4, IFI27, CADPS2, HMCES, INHBA, KDM6B, FN1, SOCS3, CNN2, TRIB2, ITGA6, PRKD2, IL6ST, DESI1, RTN4, TOMM34, SPATS2L, UGT1A10, OAS1, KTN1, C5AR1, STK24, GTF2B, GABBR2, CEBPG,
TOR1AIP1, GRAMD2B, EGFR, PHLDA1, NCF4, IRF9, NDUFA9, IDS, MAOA, FNBP1, LRIF1, SPIDR, ANGPTL6, TOR1B, APOBEC3B, PTGS1, GADD45A, RRP12, HIF1A, EIF2S1, RGS14, GABPB2, UCHL3, IFIH1, SLC2A6,
KIAA0408, MX2, ACACA, CXCL11, HSD17B2, MR1, CDK18, MAP2K3, AIMP2, PRR3, STK38L, HNRNPD, PARD3, HRH4, RSAD2, HSPA4, C5, ZFAND5, DRC9, MYD88, PPFIA1, NIP7, RND1, FNDC3B, ZFP36,
PSMC3IP, ENC1, ZNF236, PLSCR1, CXADR, E2F4, DNAJA3, RBMS1, STX12, MAPKAPK2, TFG, OAS2, RRP9, CSRP1, MCL1, GRPEL1, EGLN3, TMEM40, LRP10, MALL, MUL1, MST1R, GLRX3, ERAP1, PMAIP1,
CRAT, CEMIP, ALOXE3, BCL3, PGM3, SERPINH1, GJA1, FHL2, TTC17, FAS, CEMIP2, C1S, FEZ2, LPP, PCDHGC3, GBP3, LRRC59, EMP1, GORASP2, RAB20, FARSA, ICOSLG, PCK2, IL4R, EPB41L3,
DNAJC3, EXT1, S100A2, EXT2, MMP1, SLC16A1, CFLAR, MAN1A2, EIF3H, RCAN1, FLII, SMARCD1, GFPT1, ISG15, GCNT1, UBE2L6, TNFAIP1, SLC6A6, RPS6KA3, ZFAND1, HERC4, USP18, FERMT2, IGF2BP2, NFIL3,
ME1, HEG1, MRPS22, HSPA5, HMGCR, RBCK1, PSMB10, IL10RB, ST3GAL1, PHF11, GBP2, TRAFD1, ZBTB18, CCL2, RNF41, RAPGEF5, LHFPL6, KARS1, PSMA1, PPP2R5B, WDR77, LAD1, PDE4B, KDELR3, HCCS,
CRABP1, PAWR, RRAS2, THAP12, ARID3B, DNAJB9, ARAP2, N4BP1, B3GNT3, APOBEC3G, ITGB6, IFITM1, TUBA1C, PLGRKT, SUSD6, CYP27B1, VGF, SENP5, ETV6, WNT7B, KIAA0040, SNX6, CRIM1, SLC25A32, IFIT2,
CSRNP2, FBXO31, CEACAM1, CORO1C, OSBPL8, VAV1, TAP1, TGS1, WARS1, WNT5A, CDC14B, TRIM21, MYH9, PSG4, UGT1A8, SP110, CSGALNACT1, NXF1, GADD45B, ARID5B, EDEM1, PRKCH, ERO1A, NFKB2, VPS9D1,
IFI27L1, KLF2, ARPC5L, MBNL2, IER2, LGALS1, SPAG4, MAP3K14, PSG7, ITPKC, ARSB, HPCAL1, SMTN, IRX4, AMPD2, TCP11, UGT1A9, PITPNB, FYCO1, MANF, P2RY6, MREG, OAS3, NLE1, TAF1A,
CLDN1, PSMB9, PRKCA, SPHK1, B2M, FGB, PTP4A3, CDC14C, PSMD7, CRLF3, SMCO4, VASP, PJA1, CCN1, RIGI, CEACAM7, TXNDC9, UGDH, ZYX, GNA12, STAT1, PRMT5, EIF3J, IL15RA, VCL,
SCO2, RAB3GAP1, PTGER3, JUN, LIF, CD63, SERPINA3, THBD, TNFRSF1A, IFITM2, SMURF1, HYOU1, ZNHIT6, TUBB4B, GBP1, JMJD6, CBR3, KLF4, MPZL2, CSNK1A1, ERP44, EPAS1, F2R, AIMP1, IFIT1,
PSG3, RING1, SCLY, SAMD4A, USP41P, GTPBP2, RND3, ZNF281, ANGPTL4, RUBCNL, MICAL2, TMPRSS2, COBLL1, FGFR3, F3, IL13RA1, LGALS3BP, PRNP, DUSP3, IFI44, CLCA2, AKAP13, TRIB1, EPHB6, KPNA4,
TFPI2, ETS2, KLF6, DIABLO, POLR3D, LBP, SERPINB8, MLLT3, DDX47, LPAR6, PRKAB1, SOWAHC, IER5, MINPP1, MX1, SOCS2, MID2, SINHCAF, PPP3R1, COL5A2, BLVRB, GAL, PLOD2, DUSP5, PSME2,
NMI, SRP19, MTHFD2, RIPK4, EGR1, STAT3, KPNA3, TPST2, POLR2J2, NKX3-1, CCDC68, ACBD3, LIPT1, HERC6, DUSP6, ATF3, TNFRSF21, UGT1A7, DNAJC1, TUBB3, USP15, PARP12, FGG, EZR, PARVB,
NXT1, UBTD1, CTNNAL1, PPP1R11, NF2, HBEGF, KIAA0930, NCK1, MAFG, SH3TC1, ATP6V0A2, RALB, MAP2K4, NSUN3, PELO, CASP8, MT2A, IER3, F2RL1, PCGF1, NRP1, ADM, ADAP2, GAB1, IFI27L2,
FADS1, RPH3AL, MGLL, GYG1, SQOR, ITGB1, SPTSSA, CHMP2B, GFOD1, FKBP14, SLC39A4, CCL22, CDH3, CCDC85B, CLCF1, ARCN1, POMP, VAV3, TCIM, COL13A1, MTRR, ERCC1, ADAM17, GFUS, TRIM14,
ENPP1, CX3CL1, A2M, PALLD, UCHL5, IFI35, POLR3C, MED27, IDO1, PANX1, E2F5, PPME1, OASL, MSRB1, CDR2, TRIB3, UNKL, GOT1, MPHOSPH6, JUNB, RGS16, S100A8, DDIT4, IRF7, ADORA2A,
HIVEP2, HSD17B7, PTPN3, LOXL2, BAZ1A, LYN, LDLR, EPHA2, CFB, C1GALT1, NAMPT, PSG1, ITGA3, PPP3CA, DNMBP, RXYLT1, CASP5, FHOD1, ACTN1, MAPK6, EPHA1, TUBB2A, WWTR1, HOMER1, KDSR,
PUF60, PLAC1, KRT86, FGA, TUBD1, EHBP1L1, EIF2AK2, VEGFA, TPST1, TMEM45A, SEC23B, ELK3, RAB27A, SCFD1, UBD, PIP5K1B, RNF19A, GAB4, SLC7A1, SLC12A7, EIF2AK1, OPTN, ISG20, MVP, MMP10,
BYSL, BST2, ENTPD6, TIMP1, AGO2, SEC14L2, TMX4, KCTD5, FADS3, ASPH, PAPSS2, NPC1, HK2, CEACAM6, TSC22D1, ABITRAM, PSG9, TNIP2, DDX18, TMEM126B, BZW1, TNFRSF11B, YIPF6, WDR1, TM4SF1,
THADA, PIGF, HABP4, RTP4, IFRD1, IL6, APOBEC3F, MSX1, GADD45G, LAMC2, SCCPDH, ZC3H12A, IFITM3
